# carbon utilization

Organism: Candida dubliniensis CD36
Source: Gene Ontology annotations
Aspect: biological process
Evidence codes: IEA electronic annotation

A series of processes that forms an integrated mechanism by which a cell or an organism detects the depletion of primary carbon sources and then activates genes to scavenge the last traces of the primary carbon source and to transport and metabolize alternative carbon sources such as carbon dioxide or carbonic acid. The utilization process begins when the cell or organism detects carbon levels, includes the activation of genes whose products detect, transport or metabolize carbon-containing substances, and ends when carbon is incorporated into the cell or organism's metabolism.

Genes annotated directly (1):
- NCE103 (carbonate dehydratase): acts upstream of or within, IEA

Identifier: GO:0015976
Synonyms: carbon utilization by utilization of organic compounds; heterotrophy
Parent terms: is a response to nutrient levels
